# NONMMUG006044

Organism: Mus musculus
Source: miEAA, NPInter precursor

microRNAs (2):
- mmu-mir-23a
- mmu-mir-23b
